Organism: Homo sapiens
Source: DisGeNET, curated associations
Class: Disease or Syndrome

Associated genes (19):
- SHOC2 (SHOC2 leucine rich repeat scaffold protein): score 0.70; CLINGEN, GENOMICS_ENGLAND, ORPHANET; 7 papers
- PPP1CB (protein phosphatase 1 catalytic subunit beta): score 0.51; CLINGEN, ORPHANET; 7 papers
- BRAF (B-Raf proto-oncogene, serine/threonine kinase): score 0.30; CLINGEN; 0 papers
- HRAS (HRas proto-oncogene, GTPase): score 0.30; CLINGEN; 1 papers
- KRAS (KRas proto-oncogene, GTPase): score 0.30; CLINGEN; 0 papers
- NRAS (NRAS proto-oncogene, GTPase): score 0.30; CLINGEN; 0 papers
- MAP2K1 (mitogen-activated protein kinase kinase 1): score 0.30; CLINGEN; 0 papers
- MAP2K2 (mitogen-activated protein kinase kinase 2): score 0.30; CLINGEN; 0 papers
- PTPN11 (protein tyrosine phosphatase non-receptor type 11): score 0.30; CLINGEN; 0 papers
- RAF1 (Raf-1 proto-oncogene, serine/threonine kinase): score 0.30; CLINGEN; 0 papers
- RASA1 (RAS p21 protein activator 1): score 0.30; CLINGEN; 0 papers
- RASA2 (RAS p21 protein activator 2): score 0.30; CLINGEN; 0 papers
- RIT1 (Ras like without CAAX 1): score 0.30; CLINGEN; 0 papers
- RRAS (RAS related): score 0.30; CLINGEN; 0 papers
- SOS1 (SOS Ras/Rac guanine nucleotide exchange factor 1): score 0.30; CLINGEN; 0 papers
- SOS2 (SOS Ras/Rho guanine nucleotide exchange factor 2): score 0.30; CLINGEN; 0 papers
- LZTR1 (leucine zipper like post translational regulator 1): score 0.30; CLINGEN; 0 papers
- MRAS (muscle RAS oncogene homolog): score 0.30; CLINGEN; 0 papers
- A2ML1 (alpha-2-macroglobulin like 1): score 0.30; CLINGEN; 0 papers

Disease: Noonan-Like Syndrome With Loose Anagen Hair
UMLS: C3501846
